Organism: Danio rerio
Source: Gene Ontology annotations
Aspect: molecular function
Evidence codes: IBA biological aspect of ancestor; IEA electronic annotation

Genes annotated directly (1):
- tp53bp1 (tumor protein p53 binding protein, 1): enables, IBA; IEA

GO term: histone H4K20me2 reader activity
A histone reader that recognizes a histone H4 dimethylated at lysine 20.
Identifier: GO:0140005
Parent terms: is a histone H4 reader activity
